microRNA set: Olea europaea leaf extract
Species: Homo sapiens
Database: miEAA, SM2miR mature

microRNAs (8):
hsa-let-7d-5p, hsa-miR-137-3p, hsa-miR-145-5p, hsa-miR-153-3p, hsa-miR-181b-5p, hsa-miR-210-3p, hsa-miR-24-3p, hsa-miR-584-5p
